Organism: Mus musculus
Source: Mouse Genome Informatics, Mammalian Phenotype annotations of single-gene genotypes

Genes whose perturbation gives this phenotype (1):
- Nr2e1 (nuclear receptor subfamily 2, group E, member 1): Nr2e1<tm1Gsc>/Nr2e1<tm1Gsc> PMID:9394001

Phenotype: decreased subiculum size
decreased size of the subiculum
Identifier: MP:0020537
Synonyms: reduced subiculum size; small subiculum
Parent terms: is a abnormal subiculum size
